# immunodeficiency 94

Organism: Rattus norvegicus
Source: Alliance of Genome Resources disease annotations
Evidence codes: IEA electronic annotation

A primary immunodeficiency disease that is characterized by lymphadenopathy, autoinflammation, immunodeficiency with hypogammaglobulinemia, and dysmorphic facial features and that has material basis in heterozygous gain-of-function mutation in the IL6ST gene on chromosome 5q11.

Associated genes (1):
- Il6st (interleukin 6 cytokine family signal transducer): implicated via orthology, IEA based on IL6ST (Hsa)

Identifier: DOID:0061064
Synonyms: IMD94; immunodeficiency 94 with autoinflammation and dysmorphic facies
Parent terms: is a autosomal dominant disease; is a Facies; is a Lymphadenopathy; is a Hereditary Autoinflammatory Diseases
